# ectodermal dysplasia 1

Organism: Mus musculus
Source: Alliance of Genome Resources disease annotations
Evidence codes: IEA electronic annotation; TAS traceable author statement

A hypohidrotic ectodermal dysplasia that has material basis in X-linked recessive mutation in EDA on chromosome Xq13.1.

Associated genes (1):
- Eda (ectodysplasin-A): implicated, TAS (Eda<em2Ywu>) PMID:36765055; TAS (Eda<em4Ywu>) PMID:36765055 | implicated via orthology, IEA based on EDA (Hsa)

Identifier: DOID:0111664
Synonyms: anhidrotic ectodermal dysplasia 1; anhydrotic ectodermal dysplasia 1; Christ Siemens Touraine syndrome; CST syndrome; CST syndromes; ECTD1
Parent terms: is a X-linked recessive disease; is a hypohidrotic ectodermal dysplasia
